Organism: Mus musculus
Source: Gene Ontology annotations
Aspect: biological process
Evidence codes: IMP mutant phenotype; ISO sequence orthology

Genes annotated directly (2):
- Agtr2 (angiotensin II receptor, type 2): involved in, IMP PMID:18607644
- Pax2 (paired box 2): involved in, IMP PMID:17881463; ISO

GO term: regulation of metanephros size
Any process that modulates the size of a metanephric kidney.
Identifier: GO:0035566
Synonyms: regulation of metanephric kidney size
Parent terms: is a regulation of kidney size; part of metanephros morphogenesis
